Set: renal vesicle
Species: Danio rerio
Database: FishEnrichr library Anatomy GeneRIF Predicted zscore
Set type: genes predicted for the term from their co-expression with genes already linked to it

Genes (44):
- frem3 (Fras1 related extracellular matrix 3)
- hoxb1a (homeobox B1a)
- lama1 (laminin subunit alpha 1)
- ntn2 (netrin 2)
- frem2a (FRAS1 related extracellular matrix 2a)
- gli1 (GLI family zinc finger 1)
- crabp2a (cellular retinoic acid binding protein 2, a)
- cdkl1 (cyclin dependent kinase like 1 (CDC2 related kinase))
- smo (smoothened, frizzled class receptor)
- greb1 (growth regulating estrogen receptor binding 1)
- cdon (cell adhesion associated, oncogene regulated)
- ptch2 (patched 2)
- dld (deltaD)
- sulf1 (sulfatase 1)
- gli2b (GLI family zinc finger 2b)
- col4a5 (collagen type IV alpha 5 chain)
- fgfr1a (fibroblast growth factor receptor 1a)
- hmcn2 (hemicentin 2)
- mdka (midkine a)
- egfl6 (EGF like domain multiple 6)
- and1 (actinodin1)
- wnt5b (wingless-type MMTV integration site family, member 5b)
- epha4a (eph receptor A4a)
- cemip2 (cell migration inducing hyaluronidase 2)
- fbn3 (fibrillin 3)
- neurog1 (neurogenin 1)
- lrp5 (low density lipoprotein receptor-related protein 5)
- cdh2 (cadherin 2, type 1, N-cadherin (neuronal))
- hoxd4a (homeobox D4a)
- fras1 (Fraser extracellular matrix complex subunit 1)
- myh9a (myosin, heavy chain 9a, non-muscle)
- tfap2c (transcription factor AP-2 gamma (activating enhancer binding protein 2 gamma))
- lamb1a (laminin subunit beta 1a)
- col4a6 (collagen, type IV, alpha 6)
- fgfr2 (fibroblast growth factor receptor 2)
- gli2a (GLI family zinc finger 2a)
- thbs4b (thrombospondin 4b)
- lama5 (laminin subunit alpha 5)
- isl2a (ISL LIM homeobox 2a)
- vcanb (versican b)
- yap1 (Yes1 associated transcriptional regulator)
- mmp15b (matrix metallopeptidase 15b)
- meis1b (Meis homeobox 1 b)
- notch3 (notch receptor 3)
